Compound: OSUGACESTAT
Species: Homo sapiens
Database: DGIdb

Targets (4):
- APC (APC regulator of Wnt signaling pathway): JAX-CKB
- APH1A (aph-1A gamma-secretase subunit): inhibitor; ClearityFoundationClinicalTrial
- APH1B (aph-1B gamma-secretase subunit): inhibitor; ClearityFoundationClinicalTrial
- CTNNB1 (catenin beta 1): JAX-CKB
